# Basal outer layer cell, Skin

Organism: Mus musculus
Source: CellMarker 2.0
Tissue: Skin
Condition: normal

Marker genes (9):
- Edn2 (endothelin 2): experiment (PMID 32109378)
- Fgf5 (fibroblast growth factor 5): experiment (PMID 32109378)
- Gnmt (glycine N-methyltransferase): experiment (PMID 32109378)
- Il11ra1 (interleukin 11 receptor subunit alpha 1): experiment (PMID 32109378)
- Lgr5 (leucine rich repeat containing G protein coupled receptor 5): experiment (PMID 32109378)
- Porcn (porcupine O-acyltransferase): experiment (PMID 32109378)
- Scrg1 (scrapie responsive gene 1): experiment (PMID 32109378)
- Sfrp1 (secreted frizzled-related protein 1): experiment (PMID 32109378)
- Tagln (transgelin): experiment (PMID 32109378)

Papers: The Molecular Anatomy of Mouse Skin during Hair Growth and Rest. Cell stem cell 2020 (PMID 32109378)
